# precancerous

Organism: Homo sapiens
Source: Harmonizome dataset GeneRIF Biological Term Annotations
Set type: biological term
Association: gene-biological term associations from literature-supported statements describing functions of genes
Measurement: association by literature curation

Genes (122):
ABO, ACE, ALX4, ANXA1, APC, APOBEC3A, APOBEC3B, APOBEC3H, ATM, BAX, BCL2, BHLHE41, BIRC5, BMI1, BRCA1, CASP1, CASP8, CAT, CAV1, CCND1, CD14, CD74, CDC6, CDH1, CDKN1A,
CDKN2A, CDKN2B, CREBBP, CTLA4, CYP1A1, DAPK1, DICER1, DNMT1, DNMT3B, EEF1A1, EGFR, EGR1, ESR1, ESR2, FGFR2, FHIT, FOS, FOXP3, GCRG224, GKN1, GLI1, GSTM1, GSTT1, HDAC1, HLA-G,
HSP90B1, IGF2, IGFBP3, IL1B, IL1RN, KLLN, LGALS1, LRIG1, LRIG2, LRIG3, MAGEA1, MAGEA2, MAGEA3, MAGEA4, MAGEA5P, MAGEA6, MAL, MCM5, MCM7, MGMT, MIF, MIR199A1, MIR199A2, MIR21, MLH1,
MMP3, MPO, MTA1, MTHFR, MUC4, MUC5AC, NFKB1, NR0B2, PALLD, PDCD4, PGA3, PGC, PGR, PIAS1, PSCA, PTEN, PTGS2, RARB, RIPK1, RPS6KA6, RRM2B, RUNX3, SEPTIN9, SERPINB5, SFRP2,
SOD2, STMN1, TAC1, TACR1, TERF1, TERF2, TERT, TFF1, TFF2, THRB, TINF2, TLR4, TLR9, TMEFF2, TNF, TNFAIP6, TOP1, TP53, TP63, VEGFA, XRCC6, YAP1
